response to genistein
Rattus norvegicus, Gene Ontology annotations

Any process that results in a change in state or activity of a cell or an organism (in terms of movement, secretion, enzyme production, gene expression, etc.) as a result of a genistein stimulus.

Identifier: GO:0033595
Parent terms: is a response to hydroxyisoflavone
Child terms with annotated genes: cellular response to genistein (2)
Aspect: biological process
Evidence codes: IEP expression pattern

Genes annotated directly (17):
- Cyp3a23-3a1 (cytochrome P450, family 3, subfamily a, polypeptide 23-polypeptide 1): involved in, IEP PMID:25011215
- Oxt (oxytocin/neurophysin I prepropeptide): involved in, IEP PMID:12504828
- F7 (coagulation factor VII): involved in, IEP PMID:20838740
- Pdia3 (protein disulfide isomerase family A, member 3): involved in, IEP PMID:21254785
- Abcb1b (ATP-binding cassette, sub-family B member 1B): involved in, IEP PMID:26316063
- Brca1 (BRCA1, DNA repair associated): involved in, IEP PMID:14729590
- Gstm2 (glutathione S-transferase mu 2): involved in, IEP PMID:19451092
- Il4 (interleukin 4): involved in, IEP PMID:18499367
- Esr2 (estrogen receptor 2): involved in, IEP PMID:19230619
- Ager (advanced glycosylation end product-specific receptor): involved in, IEP PMID:21704028
- Cyp11a1 (cytochrome P450, family 11, subfamily a, polypeptide 1): involved in, IEP PMID:16214947
- Cyp1a1 (cytochrome P450, family 1, subfamily a, polypeptide 1): involved in, IEP PMID:25011215
- Ccnd2 (cyclin D2): involved in, IEP PMID:7811475
- Oxtr (oxytocin receptor): involved in, IEP PMID:12504828
- Cdkn1b (cyclin-dependent kinase inhibitor 1B): involved in, IEP PMID:18490856
- Cyp2d2 (cytochrome P450, family 2, subfamily d, polypeptide 2): involved in, IEP PMID:25011215
- Fga (fibrinogen alpha chain): involved in, IEP PMID:20838740

Further genes annotated to more specific terms (2):
- Mmp14 (matrix metallopeptidase 14)
- Tg (thyroglobulin)
